Organism: Xenopus laevis
Source: Alliance of Genome Resources disease annotations
Evidence codes: IEA electronic annotation

Associated genes (4):
- ewsr1.L (EWS RNA binding protein 1 L homeolog): implicated via orthology, IEA based on EWSR1 (Hsa)
- ewsr1.S (EWS RNA binding protein 1 S homeolog): implicated via orthology, IEA based on EWSR1 (Hsa)
- kdm3a.L (lysine (K)-specific demethylase 3A L homeolog): marker via orthology, IEA based on KDM3A (Hsa)
- kdm3a.S (lysine (K)-specific demethylase 3A S homeolog): marker via orthology, IEA based on KDM3A (Hsa)

Disease: Ewing sarcoma
A connective tissue cancer that has material basis in neural crest cells derives from undeveloped, undifferentiated neuroectoderm.
Identifier: DOID:3369
Synonyms: ES; Ewing's family localized tumor; Ewing's Sarcoma; Ewing's sarcoma/peripheral primitive neuroectodermal tumor; Ewing's Tumor; Ewings sarcoma
Parent terms: is a sarcoma; is a connective tissue cancer
